# Neurocysticercosis

Organism: Homo sapiens
Source: DisGeNET, all sources
Class: Disease or Syndrome

Score below 0.1, mostly text-mined (34):
TLR4, GSTM1, GSTT1, ICAM1, IL10, TACSTD2, MT-CO1, HPGDS, SLCO6A1, GSTK1, ALK, FAS, CD14, CD38, CTSB, FGF2, FOLH1, GFAP, GSTM3, GSTP1, HLA-A, HPRT1, IFNG, IL2RA, ISG20,
MMP9, MT-CYB, SLC12A3, TAC1, TNF, TRAF1, VEGFA, FOXP3, EPC1

UMLS: C0338437
